amino acid metabolic disorder
Xenopus tropicalis, Alliance of Genome Resources disease annotations

An inherited metabolic disorder that is characterized by impaired synthesis and degradation of amino acids.

Identifier: DOID:9252
Synonyms: amino acid metabolism, inborn error; amino acid metabolism, inborn errors; Amino Acid Metabolism, Inherited Disorders; Congenital Amino Acidopathy; inborn amino acid metabolism disorders; inborn amino acidopathies
Parent terms: is a inherited metabolic disorder
Child terms with annotated genes: hypermethioninemia (4); 2-hydroxyglutaric aciduria (5); serine deficiency (3); methylmalonic aciduria and homocystinuria type cblG (1); adenylosuccinase lyase deficiency (1); cerebral creatine deficiency syndrome (3); organic acidemia (37); GABA aminotransferase deficiency (1); succinic semialdehyde dehydrogenase deficiency (1); gamma-amino butyric acid metabolism disorder (2); multiple acyl-CoA dehydrogenase deficiency (4); lysinuric protein intolerance (1); dicarboxylic aminoaciduria (1); Brunner syndrome (2); 3-hydroxyisobutryl-CoA hydrolase deficiency (1); CASGID syndrome (1); diphthamide deficiency syndrome (3); mitochondrial short-chain enoyl-CoA hydratase 1 deficiency (1); 3-hydroxy-3-methylglutaryl-CoA lyase deficiency (2); neurodevelopmental disorder with spastic paraplegia and microcephaly (1); neurodevelopmental disorder with cardiomyopathy, spasticity, and brain abnormalities (1); immunodeficiency, developmental delay, and hypohomocysteinemia (1); mitochondrial DNA depletion syndrome 5 (1); hyperprolinemia (2); glutathione synthetase deficiency (1); tetrahydrobiopterin (BH4)-deficient hyperphenylalaninemia (4); oxoglutarate dehydrogenase deficiency (2); dimethylglycine dehydrogenase deficiency (1); aromatic L-amino acid decarboxylase deficiency (1); branched-chain keto acid dehydrogenase kinase deficiency (1); cystathioninuria (1); gamma-glutamyl transpeptidase deficiency (1); pentosuria (1); fumarase deficiency (1); isolated sulfite oxidase deficiency (1); 2-aminoadipic 2-oxoadipic aciduria (1); prolidase deficiency (1); carboxypeptidase N deficiency (1); congenital nonspherocytic hemolytic anemia 7 (1); familial hypertryptophanemia (1); nuclear type mitochondrial complex I deficiency 20 (1); hydroxykynureninuria (1); sarcosinemia (1); Hartnup disease (1); systemic primary carnitine deficiency disease (2); propionic acidemia (6); beta-ketothiolase deficiency (1); isovaleric acidemia (1); multiple carboxylase deficiency (2); Albinism (46); Valinemia (1); Glutaric Aciduria (2); homocystinuria (11); histidine metabolism disease (2); cystinuria (3); urea cycle disorder (17); glycine encephalopathy (6); maple syrup urine disease (5); alkaptonuria (1); hyperlysinemia (1)
Evidence codes: IEA electronic annotation

Associated genes (46):
- oat (ornithine aminotransferase): implicated via orthology, IEA based on oatr-1 (Cel)
- gcsh (glycine cleavage system protein H (aminomethyl carrier)): marker via orthology, IEA based on GCSH (Hsa)
- asl (argininosuccinate lyase): implicated via orthology, IEA based on ASL (Hsa)
- gstz1 (glutathione S-transferase zeta 1): implicated via orthology, IEA based on GSTZ1 (Hsa)
- echs1 (enoyl-CoA hydratase, short chain, 1, mitochondrial): implicated via orthology, IEA based on Echs1 (Dme)
- slc36a1 (solute carrier family 36 (proton/amino acid symporter), member 1): implicated via orthology, IEA based on SLC36A2 (Hsa)
- bcat1 (branched chain amino-acid transaminase 1, cytosolic): implicated via orthology, IEA based on Bcat (Dme)
- gls (glutaminase): implicated via orthology, IEA based on GLS (Hsa)
- acy1 (aminoacylase 1, gene 1): implicated via orthology, IEA based on ACY1 (Hsa)
- hykk (hydroxylysine kinase): implicated via orthology, IEA based on Hykk (Dme)
- hmgcl (3-hydroxy-3-methylglutaryl-CoA lyase): implicated via orthology, IEA based on HMGCL (Hsa), Hmgcl (Dme)
- pccb (propionyl-CoA carboxylase subunit beta): implicated via orthology, IEA based on PCCB (Hsa)
- tyr (tyrosinase): implicated via orthology, IEA based on Tyr (Rno)
- aldh6a1 (aldehyde dehydrogenase 6 family member A1): implicated via orthology, IEA based on ALDH6A1 (Hsa)
- bcat2 (branched chain amino-acid transaminase 2, mitochondrial): implicated via orthology, IEA based on Bcat (Dme)
- acad8 (acyl-CoA dehydrogenase family member 8): implicated via orthology, IEA based on ACAD8 (Hsa)
- hibadh (3-hydroxyisobutyrate dehydrogenase): implicated via orthology, IEA based on Hibadh (Dme)
- ivd (isovaleryl-CoA dehydrogenase): implicated via orthology, IEA based on IVD (Hsa)
- hibch (3-hydroxyisobutyryl-CoA hydrolase): implicated via orthology, IEA based on Hibch (Dme)
- pcca (propionyl-CoA carboxylase subunit alpha): implicated via orthology, IEA based on PCCA (Hsa)
- acy1.3 (aminoacylase 1 gene 3): implicated via orthology, IEA based on ACY1 (Hsa)
- aldh18a1 (aldehyde dehydrogenase 18 family member A1): implicated via orthology, IEA based on P5cs (Dme)
- acadsb (acyl-CoA dehydrogenase short/branched chain): implicated via orthology, IEA based on ACADSB (Hsa)
- hmgcll1 (3-hydroxy-3-methylglutaryl-CoA lyase like 1): implicated via orthology, IEA based on Hmgcl (Dme)
- slc25a15.2 (solute carrier family 25 member 15, gene 2): implicated via orthology, IEA based on SLC25A15 (Hsa)
- mat2a (methionine adenosyltransferase II, alpha): implicated via orthology, IEA based on Sams (Dme)
- gpt2 (glutamic-pyruvate transaminase (alanine aminotransferase) 2): implicated via orthology, IEA based on Alat (Dme)
- agxt2 (alanine--glyoxylate aminotransferase 2): implicated via orthology, IEA based on AGXT2 (Hsa)
- mcee (methylmalonyl-CoA epimerase): implicated via orthology, IEA based on MCEE (Hsa)
- shmt2 (serine hydroxymethyltransferase 2 (mitochondrial)): implicated via orthology, IEA based on Shmt (Dme)
- MGC108450 (MGC108450 protein): implicated via orthology, IEA based on SLC25A15 (Hsa)
- nags (N-acetylglutamate synthase): implicated via orthology, IEA based on NAGS (Hsa)
- LOC100498257 (glutamine synthetase): implicated via orthology, IEA based on Gs2 (Dme)
- tars3 (threonyl-tRNA synthetase 3): implicated via orthology, IEA based on THS1 (Sce)
- shmt1 (serine hydroxymethyltransferase 1 (soluble)): implicated via orthology, IEA based on Shmt (Dme)
- phgdh (phosphoglycerate dehydrogenase): implicated via orthology, IEA based on PHGDH (Hsa)
- mat1a (methionine adenosyltransferase I, alpha): implicated via orthology, IEA based on Sams (Dme)
- gpt (glutamic-pyruvate transaminase (alanine aminotransferase)): implicated via orthology, IEA based on Alat (Dme)
- prodh (proline dehydrogenase (oxidase) 1): implicated via orthology, IEA based on PRODH (Hsa)
- tars2 (threonyl-tRNA synthetase 2, mitochondrial): implicated via orthology, IEA based on THS1 (Sce)
- kmo (kynurenine 3-monooxygenase (kynurenine 3-hydroxylase)): implicated via orthology, IEA based on cn (Dme)
- tars1 (threonyl-tRNA synthetase 1): implicated via orthology, IEA based on THS1 (Sce)
- gamt (guanidinoacetate N-methyltransferase): implicated via orthology, IEA based on GAMT (Hsa)
- nat8l (N-acetyltransferase 8 like): implicated via orthology, IEA based on ASPNAT (Hsa)
- oplah (5-oxoprolinase, ATP-hydrolysing): implicated via orthology, IEA based on OPLAH (Hsa)
- cth (cystathionine gamma-lyase): implicated via orthology, IEA based on CTH (Hsa)

Further genes annotated to more specific terms (196):
slc25a32, myo5a, f2, grin2b, hal.2, bckdhb, mmaa, thap11, lmbrd1, psph, slc7a7, f8, slc22a4, prdx1, hcfc1, slc25a18, etfb, LOC100494903, mtr, rabggta, grin2a, kit, hps1, ap3d1, fh,
b3gat3, ogdhl, cpn1, LOC100494743, kynu, f10, bloc1s6, LOC100494295, bloc1s4, otc, hps4, cxcr4, l2hgdh, mitf, bola3, atp1a2, sugct, cat, mmab, duox2, rab38, atp1a1, bche, dtnbp1, dnajc19,
ogdh, pts, LOC108644500, hlcs, kxd1, slc1a1, adk, snapin, htra2, oca2, dct, slc25a1, slc7a9, acsf3, opa3, wdfy4, cad, idh2, gcdh, tat, slc6a9, bloc1s3, cat.3, bloc1s2, slc6a19,
ednra, dph2, rab27a, mlph, pah, acat1, ccz1b, dld, dyrk1a, gpr143l, cacna1f, slc22a5, hps5, uroc1, fah, idh1, cps1, echdc2, g6pd, b3gat1, mthfr, bloc1s5, sod2, adsl, gpx1,
aldh5a1, wdfy3, slc25a13, sucla2, acad9, cbs, d2hgdh, myo5b, slc6a8, bckdk, gss, aass, slc45a2, camkmt, bloc1s1, b3gat2, ap3b1, gldc, gch1, pepd, gnmt, slc25a12, snai2, ca2, mmachc,
nefh, ass1, slc24a5, dmgdh, gatm, bckdha, hpd, serac1, hnf1a, mccc2, ahcy, etfdh, mc1r, btd, hps6, mest, sardh, tafazzin, gclc, clpb, gpr143, dhtkd1, apoe, lipt2, ddc,
mccc1, nfe2l2, cat.2, maoa, slc3a1, pcbd1, arg2, psat1, myo5c, dbt, nsf, timm50, ece1, suox, aldh4a1, vps33a, b3gat1l, mmut, dph5, fkbp1a, dnajc12, hgd, lrmda, ccl5, mmadhc,
auh, gria1, tyrp1, tdo2, arg1, lyst, qdpr, slc7a11, dph1, mtrr, hps3, ggt1, LOC100495198, abat, f12, mrs2, LOC100495907, amt, ngf, etfa, dcxr
